Muscle Satellite cell:Muscle
Homo sapiens, Enrichr library CellMarker Augmented 2021

Set type: marker genes of a cell type
Resource: http://biocc.hrbmu.edu.cn/CellMarker/

Genes (102):
- EMP1 (epithelial membrane protein 1)
- PDLIM4 (PDZ and LIM domain 4)
- MS4A8 (membrane spanning 4-domains A8)
- PTPRT (protein tyrosine phosphatase receptor type T)
- NTRK2 (neurotrophic receptor tyrosine kinase 2)
- KCNQ3 (potassium voltage-gated channel subfamily Q member 3)
- CLIC6 (CLIC family member 6)
- TENM2 (teneurin transmembrane protein 2)
- RYR1 (ryanodine receptor 1)
- DNER (delta/notch like EGF repeat containing)
- SERPINB4 (serpin family B member 4)
- DMBT1 (deleted in malignant brain tumors 1)
- CDCP1 (CUB domain containing protein 1)
- DUOX2 (dual oxidase 2)
- IGFBP7 (insulin like growth factor binding protein 7)
- LPAR1 (lysophosphatidic acid receptor 1)
- FAM107A (family with sequence similarity 107 member A)
- CAPN2 (calpain 2)
- ADGRG1 (adhesion G protein-coupled receptor G1)
- KRT5 (keratin 5)
- AQP5 (aquaporin 5)
- SLC7A4 (solute carrier family 7 member 4)
- COL22A1 (collagen type XXII alpha 1 chain)
- FXYD6 (FXYD domain containing ion transport regulator 6)
- LY6H (lymphocyte antigen 6 family member H)
- ATP13A5 (ATPase 13A5)
- BOC (BOC cell adhesion associated, oncogene regulated)
- C6orf118 (chromosome 6 open reading frame 118)
- ANKRD65 (ankyrin repeat domain 65)
- TCN2 (transcobalamin 2)
- CHST6 (carbohydrate sulfotransferase 6)
- GSTP1 (glutathione S-transferase pi 1)
- NAV1 (neuron navigator 1)
- LYNX1 (Ly6/neurotoxin 1)
- VWA2 (von Willebrand factor A domain containing 2)
- DUOXA1 (dual oxidase maturation factor 1)
- TEX26 (testis expressed 26)
- ZBTB7C (zinc finger and BTB domain containing 7C)
- RIN2 (Ras and Rab interactor 2)
- PDPN (podoplanin)
- MXRA5 (matrix remodeling associated 5)
- RRAD (RRAD, Ras related glycolysis inhibitor and calcium channel regulator)
- EFS (embryonal Fyn-associated substrate)
- NWD1 (NACHT and WD repeat domain containing 1)
- TAGLN3 (transgelin 3)
- C1orf87 (chromosome 1 open reading frame 87)
- CD82 (CD82 molecule)
- EMC10 (ER membrane protein complex subunit 10)
- GSN (gelsolin)
- CLCA4 (chloride channel accessory 4)
- KCNMA1 (potassium calcium-activated channel subfamily M alpha 1)
- STOML3 (stomatin like 3)
- MAP1LC3A (microtubule associated protein 1 light chain 3 alpha)
- FAM181A (family with sequence similarity 181 member A)
- MT3 (metallothionein 3)
- CAMK1G (calcium/calmodulin dependent protein kinase IG)
- F3 (coagulation factor III, tissue factor)
- FAIM2 (Fas apoptotic inhibitory molecule 2)
- TEKT1 (tektin 1)
- PAX7 (paired box 7)
- ZNF532 (zinc finger protein 532)
- RBFOX1 (RNA binding fox-1 homolog 1)
- SERPINB3 (serpin family B member 3)
- CHL1 (cell adhesion molecule L1 like)
- SRGAP3 (SLIT-ROBO Rho GTPase activating protein 3)
- FAM3D (FAM3 metabolism regulating signaling molecule D)
- CXCL1 (C-X-C motif chemokine ligand 1)
- FUT2 (fucosyltransferase 2 (H blood group))
- GJB4 (gap junction protein beta 4)
- IL20RA (interleukin 20 receptor subunit alpha)
- PTPRZ1 (protein tyrosine phosphatase receptor type Z1)
- CTSB (cathepsin B)
- TENM4 (teneurin transmembrane protein 4)
- SDR16C5 (short chain dehydrogenase/reductase family 16C member 5)
- IDS (iduronate 2-sulfatase)
- ADGRA1 (adhesion G protein-coupled receptor A1)
- TPPP3 (tubulin polymerization promoting protein family member 3)
- SHISA6 (shisa family member 6)
- HS3ST1 (heparan sulfate-glucosamine 3-sulfotransferase 1)
- HYDIN (HYDIN axonemal central pair apparatus protein)
- VSTM2L (V-set and transmembrane domain containing 2 like)
- SERPINB13 (serpin family B member 13)
- CXCL14 (C-X-C motif chemokine ligand 14)
- PI3 (peptidase inhibitor 3)
- ITGB8 (integrin subunit beta 8)
- NFASC (neurofascin)
- SSPN (sarcospan)
- VWA5A (von Willebrand factor A domain containing 5A)
- KNCN (kinocilin)
- PLXNA2 (plexin A2)
- ANKRD66 (ankyrin repeat domain 66)
- CLXN (calaxin)
- WFDC2 (WAP four-disulfide core domain 2)
- MEGF10 (multiple EGF like domains 10)
- TNC (tenascin C)
- NCAM1 (neural cell adhesion molecule 1)
- KIF19 (kinesin family member 19)
- PPP1R14C (protein phosphatase 1 regulatory inhibitor subunit 14C)
- B3GNT5 (UDP-GlcNAc:betaGal beta-1,3-N-acetylglucosaminyltransferase 5)
- SCN4B (sodium voltage-gated channel beta subunit 4)
- WLS (Wnt ligand secretion mediator)
- FER1L6 (fer-1 like family member 6)
